INA (Homo sapiens): relations recorded in MSigDB transcription factor motif sets

INA has its expression controlled by EGR1; EGR2; EGR3; HNF1A; LEF1; REPIN1; REST; SP1; UBP1; ZHX2.